# autophagosome

Organism: Candida tropicalis MYA-3404
Source: Gene Ontology annotations
Aspect: cellular component
Evidence codes: IEA electronic annotation

A double-membrane-bounded compartment that engulfs endogenous cellular material as well as invading microorganisms to target them to the lytic vacuole/lysosome for degradation as part of macroautophagy.

Genes annotated directly (2):
- ATG1 (serine/threonine protein kinase): located in, IEA
- CTRG_00809 (serine/threonine protein kinase regulatory subunit): located in, IEA

Identifier: GO:0005776
Synonyms: autophagic vacuole
Parent terms: is a vacuole
